# GO0008013 beta catenin binding

Organism: Mus musculus
Source: miEAA, miRWalk GO mature

microRNAs (33):
mmu-let-7b-5p, mmu-miR-122-5p, mmu-miR-124-3p, mmu-mir-132, mmu-miR-132-3p, mmu-miR-136-5p, mmu-miR-140-5p, mmu-miR-145a-5p, mmu-miR-149-5p, mmu-miR-15a-5p, mmu-miR-17-5p, mmu-miR-181a-5p, mmu-miR-210-3p, mmu-miR-223-3p, mmu-miR-23b-3p, mmu-miR-24-3p, mmu-miR-26a-5p, mmu-miR-26b-5p, mmu-miR-27b-3p, mmu-miR-29b-3p, mmu-miR-301b-3p, mmu-miR-30e-5p, mmu-miR-324-3p, mmu-miR-340-5p, mmu-miR-34b-5p,
mmu-miR-362-5p, mmu-miR-425-5p, mmu-miR-449a-5p, mmu-miR-503-5p, mmu-miR-541-5p, mmu-miR-758-3p, mmu-miR-7b-5p, mmu-miR-9-5p
